# Activated CD8+ T cell, Undefined

Organism: Homo sapiens
Source: CellMarker 2.0
Tissue: Undefined
Condition: normal

Marker genes (1):
- IFNG (interferon gamma): experiment (PMID 33827925)

Cell Ontology: CL:0000625
Papers: BABEL enables cross-modality translation between multiomic profiles at single-cell resolution. Proceedings of the National Academy of Sciences of the United States of America 2021 (PMID 33827925)
